microRNA set: NONHSAG017869
Species: Homo sapiens
Database: miEAA, NPInter mature

microRNAs (11):
hsa-miR-106a-3p, hsa-miR-106b-3p, hsa-miR-135b-5p, hsa-miR-185-3p, hsa-miR-18a-3p, hsa-miR-18b-5p, hsa-miR-20b-3p, hsa-miR-4306, hsa-miR-519d-3p, hsa-miR-526b-3p, hsa-miR-93-3p
